Organism: Mus musculus
Source: Gene Ontology annotations
Aspect: molecular function
Evidence codes: IBA biological aspect of ancestor; IEA electronic annotation; ISO sequence orthology; ISS sequence or structural similarity

Genes annotated directly (1):
- Alg5: enables, IEA; ISS; IBA; ISO

GO term: dolichyl-phosphate beta-glucosyltransferase activity
Catalysis of the reaction: UDP-glucose + dolichyl phosphate = UDP + dolichyl beta-D-glucosyl phosphate.
Identifier: GO:0004581
Parent terms: is a UDP-glucosyltransferase activity
